Organism: Mus musculus
Source: CellMarker 2.0
Tissue: Kidney
Condition: normal

Marker genes (1):
- Myh11 (myosin, heavy polypeptide 11, smooth muscle): experiment (PMID 32454122)

Cell type: Contractile Pericyte, Kidney
Papers: Different subpopulations of kidney interstitial cell produce erythropoietin and factors supporting tissue oxygenation in response to hypoxia in vivo. Kidney international 2020 (PMID 32454122)
